Organism: Xenopus tropicalis
Source: Alliance of Genome Resources disease annotations
Evidence codes: IEA electronic annotation

Associated genes (1):
- mlh1 (mutL homolog 1): implicated via orthology, IEA based on MLH1 (Hsa), MLH1 (Sce)

Further genes annotated to more specific terms (2):
msh2 fhit

Disease: hereditary nonpolyposis colorectal cancer type 2
A Lynch syndrome that has material basis in heterozygous mutation in the MLH1 gene on chromosome 3p22.2.
Identifier: DOID:0070274
Synonyms: COCA2; familial nonpolyposis colon cancer type 2; FCC2; HNPCC2
Parent terms: is a Lynch syndrome
Child terms with annotated genes: Muir-Torre syndrome (3)
